# UDP-sugar diphosphatase activity

Organism: Drosophila melanogaster
Source: Gene Ontology annotations
Aspect: molecular function
Evidence codes: IBA biological aspect of ancestor; IEA electronic annotation

Catalysis of the reaction: UDP-sugar + H2O = UMP + sugar 1-phosphate.

Genes annotated directly (2):
- CG42813 (uncharacterized protein): enables, IBA; IEA
- CG42814 (uncharacterized protein): enables, IBA; IEA

Identifier: GO:0008768
Parent terms: is a pyrophosphatase activity
